Organism: Caenorhabditis elegans
Source: Alliance of Genome Resources curated wild-type expression

Genes expressed here (11):
- daf-6 (SSD domain-containing protein): (Nematoda Life Stage, in situ reporter) PMID:15935778
- inx-19 (Innexin-19): (Nematoda Life Stage, in situ reporter) PMID:19621339
- sem-4 (Spalt-like protein sem-4): (Nematoda Life Stage, in situ reporter) PMID:18308937
- pha-4 (Defective pharyngeal development protein 4): (Nematoda Life Stage, in situ reporter) PMID:18587405; (Nematoda Life Stage, immunohistochemistry) PMID:9649499
- pal-1 (Homeobox protein pal-1): (Nematoda Life Stage, immunohistochemistry) PMID:11133155
- inx-11 (Innexin;Innexin-11): (Nematoda Life Stage, in situ reporter) PMID:19621339
- cdh-3 (Cadherin-3): (Nematoda Life Stage, in situ reporter) PMID:10511553
- peb-1 (FLYWCH-type zinc finger-containing protein peb-1): (Nematoda Life Stage, immunohistochemistry) PMID:15581870
- cdh-10 (Cadherin domain-containing protein): (Nematoda Life Stage, in situ reporter) PMID:14512020
- lin-48 (Transcription factor ovo-like homolog lin-48): (Nematoda Life Stage, in situ reporter) PMID:11532910
- eat-5 (Innexin eat-5): (Nematoda Life Stage, in situ reporter) PMID:19621339

Structure: K' cell
Rectal cell
Identifier: WBbt:0004497
Parent terms: is a rectal epithelial cell; part of rectal epithelium
